Organism: Mus musculus
Source: Alliance of Genome Resources curated wild-type expression
Aspect: anatomical structure

Genes expressed here (41):
- Aicda (activation-induced cytidine deaminase): (TS22, RNA in situ) PMID:23920106
- Apobec2 (apolipoprotein B mRNA editing enzyme, catalytic polypeptide 2): (TS22, RNA in situ) PMID:23920106
- Apobec3 (apolipoprotein B mRNA editing enzyme, catalytic polypeptide 3): (TS22, RNA in situ) PMID:23920106
- Ar (androgen receptor): (TS23, immunohistochemistry) PMID:37335379
- Cdkn1a (cyclin dependent kinase inhibitor 1A): (TS21, RNA in situ)
- Chd2 (chromodomain helicase DNA binding protein 2): (TS22, RNA in situ) PMID:23920106
- Col3a1 (collagen, type III, alpha 1): (TS21, RNA in situ)
- Dnmt1 (DNA methyltransferase 1): (TS22, RNA in situ) PMID:23920106
- Dnmt3a (DNA methyltransferase 3A): (TS22, RNA in situ) PMID:23920106; (TS22, RNA in situ)
- Dnmt3b (DNA methyltransferase 3B): (TS22, RNA in situ) PMID:23920106; (TS22, RNA in situ); 1 more
- Entpd5 (ectonucleoside triphosphate diphosphohydrolase 5): (TS21, RNA in situ)
- Gata2 (GATA binding protein 2): (TS23, RNA in situ)
- Hoxd13 (homeobox D13): (TS23, RNA in situ) PMID:7490883
- Igfbp2 (insulin-like growth factor binding protein 2): (TS21, RNA in situ)
- Itih5 (inter-alpha-trypsin inhibitor, heavy chain 5): (TS21, RNA in situ)
- Kif5c (kinesin family member 5C): (TS21, RNA in situ)
- Mbd2 (methyl-CpG binding domain protein 2): (TS23, RNA in situ); (TS22, RNA in situ) PMID:23920106; 1 more
- Mbd4 (methyl-CpG binding domain protein 4): (TS22, RNA in situ) PMID:23920106
- Meis1 (Meis homeobox 1): (TS23, RNA in situ)
- Mki67 (antigen identified by monoclonal antibody Ki 67): (TS23, immunohistochemistry) PMID:17592132
- Mlh1 (mutL homolog 1): (TS22, RNA in situ) PMID:23920106
- Msh2 (mutS homolog 2): (TS22, RNA in situ) PMID:23920106
- Nfib (nuclear factor I/B): (TS23, RNA in situ)
- Nphp1 (nephronophthisis 1 (juvenile) homolog (human)): (TS21, RNA in situ)
- Pax2 (paired box 2): (TS23, RNA in situ) PMID:17592132
- Pms2 (PMS1 homolog2, mismatch repair system component): (TS22, RNA in situ) PMID:23920106
- Rtn4 (reticulon 4): (TS23, RNA in situ)
- Satb1 (special AT-rich sequence binding protein 1): (TS23, RNA in situ)
- Six6 (sine oculis-related homeobox 6): (TS23, RNA in situ)
- Slc6a20b (solute carrier family 6 (neurotransmitter transporter), member 20B): (TS21, RNA in situ)
- Smad2 (SMAD family member 2): (TS23, immunohistochemistry) PMID:17592132
- Smad3 (SMAD family member 3): (TS23, immunohistochemistry) PMID:17592132
- Smug1 (single-strand selective monofunctional uracil DNA glycosylase): (TS22, RNA in situ) PMID:23920106
- Spdya (speedy/RINGO cell cycle regulator family, member A): (TS22, RNA in situ); (TS23, RNA in situ)
- Tcf7 (transcription factor 7, T cell specific): (TS23, RNA in situ)
- Tdg (thymine DNA glycosylase): (TS22, RNA in situ) PMID:23920106
- Tet1 (tet methylcytosine dioxygenase 1): (TS22, RNA in situ) PMID:23920106
- Tet2 (tet methylcytosine dioxygenase 2): (TS22, RNA in situ) PMID:23920106
- Tet3 (tet methylcytosine dioxygenase 3): (TS22, RNA in situ) PMID:23920106
- Ung (uracil DNA glycosylase): (TS22, RNA in situ) PMID:23920106
- Usf1 (upstream transcription factor 1): (TS23, RNA in situ)

Structure: epithelium of nephric duct of male
Identifier: EMAPA:29181
Parent terms: is a male reproductive system epithelium; part of nephric duct of male
